# efavirenz BOSS

Organism: Homo sapiens
Source: Enrichr library DSigDB
Set type: genes related to a drug: targets, kinase assay hits, perturbation signatures and literature links
Resource: http://tanlab.ucdenver.edu/DSigDB/DSigDBv1.0/

Genes (43):
CD8A, CCR5, HSPB1, PTH, SRY, CDT1, NPSR1, CYP19A1, ALB, CACNA1H, NR3C1, CYP2B6, ABCC1, PRDX2, PPIG, UGT2B7, TAF8, IL6, CYGB, HLP, ESR1, PLXNA3, AGRP, KCNK9, ABCG2,
CD4, NFE2L2, SLC25A20, ABCB1, TDP1, PNPLA4, CYP2C8, NFKBIL1, POTEM, INS, NLRP2, AR, PNPLA3, HBB, GYPE, SLC52A2, ABCC3, ABCC2
